Organism: Homo sapiens
Source: Human Protein Atlas

Genes (371):
BAD, BRAF, ARL13B, KRT33B, CAV1, CCDC63, USH2A, CBLN1, EGFR, CCT5, KIF4B, ACLY, CASP8, SAXO5, RPGR, SPMAP2L, PPP1R3D, DNAI1, CFAP99, AKAP4, IQUB, PSMB5, FYB2, DYNLL1, PSD3,
ROPN1B, CEP290, HPRT1, ATP5MGL, GOPC, NBPF1, CLXN, KRT31, SPMAP2, PROM2, NUDCD3, SPAG17, TUBB8B, TUBB4A, ABCC8, NBPF11, CFAP298, TBC1D30, KIF5A, CBLN4, MFF, HMGB2, UNC119B, TUBB3, NUBP1,
SEPTIN8, MDM2, RCVRN, CFAP70, EFCAB6, NBPF26, DNAJC5, TEKT4, EPHA7, MERTK, DCDC2, CATSPERT, TUBG1, SPMIP6, CSNK1D, ACADS, P3R3URF-PIK3R3, KIF2B, TTLL9, IFT22, CATSPER2, DCTN2, WDR54, NDUFS3, CFAP119,
UBR4, DIABLO, CTNNA1, SPACA7, DNAL1, KRT39, KCNU1, PSMD10, TUBB2A, VCAN, TEKT3, STPG2, CFAP58, DNAH8, GAPDHS, TUBB, DYDC2, PMFBP1, SAXO4, AK8, NSF, CATSPER1, CFAP45, RAB11FIP5, HIP1,
CIMAP1D, CLNS1A, IFT20, PLPP3, GPIHBP1, ART3, BEST2, EML4, RNPEP, TP53I11, CTXN3, CNGA3, KIF14, IFT122, ROPN1L, CEP164, RBM5, ACTR10, CATSPERG, DDB1, ENSG00000286185, BBS4, RAP1GAP2, CAPN11, CDK20,
DNAH17, HAUS6, RP2, ODAD1, KRT33A, SPAG1, SSX2IP, ROPN1, SPA17, OAZ3, TUBG2, CNGA1, ARMS2, LYZL4, KIF23, CEP135, PGK1, HUWE1, ITGB6, CAMK2D, RSPH9, PKHD1L1, PACRG, DCST1, C16orf78,
VPS37A, CYB5R3, SPATA20, ENSG00000198211, DNAL4, SEPTIN6, ENSG00000111780, RAB11FIP4, TUBB1, NBPF12, PSMD11, DBNDD1, ABCB6, TSSK1B, DNALI1, CCT2, MPC1, KLB, AK7, NDUFB11, CACNA2D3, LRRC45, ATP5F1D, BBS9, TULP4,
GNAI3, CAMK2B, CXorf66, KDR, CACNA2D4, SPAG8, PSMD7, RAB27A, NBPF14, CATSPER3, NBPF20, CABYR, CPLANE1, KCTD16, OR6P1, PPP2R5E, ATP6V0A2, SCAMP2, VPS50, ODAD2, IFT43, DAW1, B9D1, SEPTIN11, PFKM,
NBPF19, SLC22A14, UBE2B, MAP1S, CIMIP2A, SPAG6, FSCB, KRT34, MARS1, FLAD1, BAG2, DRC4, CETN1, CFAP46, GRK1, GLG1, TUBB6, AKAP3, NDUFA8, KIF1C, DRC3, GNAT1, WDR5, KIF17, ODF4,
DCTN3, VARS1, DYNC2H1, CAMK2G, CIMAP1A, PIK3R3, SEPTIN2, EFHC1, ENSG00000282218, LAP3, CDK5RAP2, KIF2A, ARL13A, HAUS7, MOK, DNAI4, ZG16, WBP11, CATSPERZ, H1-7, RIBC2, DNAH10, LNPK, ODAD4, DNAAF4,
HSPA5, PKM, KIF11, CPS1, SPMIP7, ITLN1, CETN2, ATG16L1, CFAP43, DYDC1, CAMK2A, TTC29, DRC10, ACADM, CFAP61, BSG, CCDC34, PGK2, PPP4R1, DRC2, CCDC181, TUBB4B, AKT1, TUBB2B, CFAP276,
PSMA8, CFAP126, CFAP96, PGRMC1, RAB11A, CATSPERE, NBPF9, DNAH3, COX6B1, MAP2K2, PSMA7, ATP5MG, IMMP2L, NDUFB4, CKLF, HADHB, LCA5L, WDR19, CBY2, CFAP20, SLC9B1, BOLL, CCT8, ADAM32, NDRG1,
GNAI1, TTLL6, ENSG00000285827, CEP55, MAP1A, KIF13A, TUBB8, SPMIP2, NBPF15, SUGT1, POC1A, LDHC, SPATA31F1, KIF12, SSBP1, CFAP100, KIF4A, ODAD3, DNAH12, NBPF10, AFG3L2, DLD, SLC2A2, PRSS21, RALGAPA1,
DNAAF11, DYNC1I2, AGBL2, CBLN2, CFAP95, STAT2, TEKT2, SPMIP9, COX6A1, PSMC4, MLF1, IMPG1, ENKUR, NBPF8, TCHP, IFT25, TPPP2, ITPR2, DYNC2LI1, CAPN2, MAK, KIF1B, WDR11, DNAJB13, TRIP13,
CLIC4, CYLD, PLCB4, IFT88, TTC21B, C2CD3, ENSG00000271254, SLC2A5, ENSG00000267740, RGS9BP, PTEN, UBE2A, ODF2, WRAP73, CC2D2A, CLIP1, NDUFA11, IFT46, DUSP21, DYNLL2, CEP162

Gene class: Principal piece (subcellular location)
